cancerization
Homo sapiens, Harmonizome dataset GeneRIF Biological Term Annotations

Set type: biological term
Association: gene-biological term associations from literature-supported statements describing functions of genes
Measurement: association by literature curation

Genes (11):
PPP1R14A GJC1 EGR1 XAF1 FHL1 XIAP FADD S100A6 GJA1 FASN CDKN2A
